Organism: Homo sapiens
Source: ChEA3 tissue library, lung
Content: genes co-expressed with the factor in samples of this tissue

Co-expressed genes (300):
EIF1AD, ZSCAN12, GPR137C, ZNF814, ZNF850, ZNF85, NMNAT1, ZNF8, CTD-2245F17.3, ZSWIM1, EML2, ZNF500, GEMIN6, ZNF667, SLC1A6, RPL7L1, C3orf70, CHAF1B, GREB1, ZNF623, TRUB2, ANKRD30B, ZNF544, GFOD2, PCDHGA6,
ZNF426, MGA, ZNF891, C5AR2, THOC5, ZNF556, ADGRD2, ZNF844, DACT3, ZNF90P3, ZNF714, RIMBP3C, ZNF329, OR7D2, SLC28A2, ZNF28, ZNF528, ASB18, HLCS, ZNF283, CTB-159G17.4, IRGQ, ZNF347, RASGRP3, SYAP1,
ZNF557, SPIB, ZNF543, ZNF43, DDX25, ZNF606, TRMT5, PPEF2, CPSF2, KCNG4, PCDHGB8P, EFCAB12, PLEKHJ1, TUBD1, SPCS1, MRPS17P1, ATAD5, H4C13, ZNF525, ZSCAN5A, ZNF587, ZNF490, ZNF234, ZNF677, YIPF4,
ST8SIA1, C2orf92, AL354828.1, ZNF765, SEC22A, HINFP, HCAR1, OSBPL10, AC005086.3, BRIP1, ZNF229, ZNF713, ZIK1, CEP97, TTPAL, GHR, SLC60A2, ZNF264, EHMT1, LGR6, H4C11, H2AC7, SLC9A7, PCNX4, ZNF785,
ABRAXAS1, VENTX, ZNF431, FLRT2, ZNF527, NOX5, ZNF788P, ZNF610, ZNF681, GINS3, ICA1L, SKP2, RP11-570L14.1, ZNF273, ZNF383, ZNF675, ZBTB8A, NOL9, ODAPH, H2AC20, H2AC4, MMS22L, WDR12, ZNF724, DISP2,
ZNF562, ZNF200, VPS50, ZNF561, VTI1A, ZNF674, TFDP2, NKAPD1, DDX19A, KY, AP005901.1, PCDHGB6, ZNF506, ZNF624, ZNF776, MAPK12, DFFA, ZFP30, SCAI, ZNF793, SALL4P1, TMEM266, PEX26, WDR31, SLC24A4,
MOCS3, H4C2, HRK, ZNF382, METTL8, RIMBP3, LINC02210, SERAC1, RP11-239C9.1, AVL9, METTL2B, CPT2, XPNPEP3, H2AC16, HYKK, H4C4, TYRO3, CTD-2179L22.1, ZNF835, TMEM116, SPRYD4, CTC-281F24.3, PTCD2, COA7, ZNF829,
TEX15, PKD1L2, ATP6V0A2, MRPL42, PCDHB13, HEMK1, ZNF551, LASP1NB, ZNF702P, MTAP, ZNF417, LYRM7, CEP295, AZU1, KIAA0586, SLC29A4, GTF2IRD2, PCDHB16, NLRP8, ANKS4B, TIAM2, SLX4IP, DTWD1, GPALPP1, SPC24,
FUT8, PSPN, RDH13, DAND5, MORN3, HSPA4L, SERPINA10, ZNF738, ZZZ3, GJC1, ZNF813, YEATS2, SLC4A8, ZNF568, EFCAB5, ZNF419, ZBTB3, H2AC12, AC002314.4, PLEKHD1, CCDC27, NANOG, MAPDA, COX18, GSTCD,
H3P4, NUGGC, ARHGAP28, PGBD4, PUS7L, H3C15, H3C14, TCEANC2, H2BC3, CTD-2369P2.10, RANBP17, ZNF451, ZNF7, TSPAN10, SLC51A, TCF23, NEK4, CCDC150, CEP135, C5orf63, TMEM120B, RPP14, CYP1A2, ZNF766, ZNF778,
PLCD4, PLA2G4D, PAAF1, ZNF320, WDR36, CA5A, ZBTB37, HYCC1, FRRS1L, OR51E2, PHF6, DHODH, ATP5PD, SUN3, RNFT2, ZNF277, CATSPERG, ZNF716, ZNF445, RP11-566K19.12, XKR5, OAZ3, LRRD1, NIBAN3, SLFN12,
NPAP1P3, TMEM236, BAGE2, KIF6, PCDHGA8, CNKSR3, FRYL, TOR1AIP2, ZNF639, FANCE, H2BC10, H3C1, GOLGA8R, ICE2, LRCH3, ACBD7, C2orf81, SFXN2, IQANK1, CAND1, CNR2, ZNF736, ZNG1F, ZNF773, AGO3

Transcription factor: ZNF772 (zinc finger protein 772)
